Organism: Rattus norvegicus
Source: PathWhiz, Enrichment Map gene sets
Note: members projected from human orthologs

Genes (5):
- Cat (catalase)
- Sod1 (superoxide dismutase 1)
- Sod2 (superoxide dismutase 2)
- Sod3 (superoxide dismutase 3)
- Tyrp1 (tyrosinase-related protein 1)

Pathway: Degradation of Superoxides
Identifier: PW000020
